# WP222 Cytokines and Inflammatory Response

Organism: Mus musculus
Source: miEAA, miRWalk Pathways mature

microRNAs (10):
mmu-miR-351-5p, mmu-miR-125b-5p, mmu-mir-483, mmu-miR-298-5p, mmu-miR-146a-5p, mmu-miR-142a-3p, mmu-miR-466l-3p, mmu-miR-122-5p, mmu-miR-223-3p, mmu-let-7a-5p
